Organism: Mus musculus
Source: miEAA, GO Annotations indirect mature

microRNAs (7):
mmu-miR-381-3p, mmu-miR-467f, mmu-miR-669m-3p, mmu-miR-149-5p, mmu-miR-301b-3p, mmu-miR-24-3p, mmu-miR-539-3p

microRNA set: establishment of protein localization to endoplasmic reticulum membrane (GO:0097051)
